Organism: Homo sapiens
Source: Gene Ontology annotations
Aspect: cellular component
Evidence codes: IEA electronic annotation; TAS traceable author statement

Genes annotated directly (2):
- ORM1 (orosomucoid 1): located in, TAS; IEA
- ORM2 (orosomucoid 2): located in, TAS; IEA

Genes annotated directly: located in, TAS (60):
ACAA1, AOC1, ARG1, ARMC8, B2M, BPI, CAMP, CANT1, CEP290, CFP, CHI3L1, CHIT1, CNN2, CRACR2A, CRISP3, CTSD, CTSZ, CXCL1, CYFIP1, DEFA4, DNASE1L1, DOCK2, ELANE, ERP44, FOLR3,
FRK, GGH, GHDC, GSDMD, HP, HPSE, ILF2, JUP, KPNB1, LCN2, LRG1, LRRC7, LTF, LYZ, MMP8, NEU1, NFKB1, NIT2, OLFM4, OSCAR, PDXK, PGLYRP1, PRG3, PTPN6, PTX3,
QPCT, QSOX1, RAB27A, RETN, SLPI, SPTAN1, TCN1, TIMP2, TOLLIP, VCL

GO term: specific granule lumen
The volume enclosed by the membrane of a specific granule, a granule with a membranous, tubular internal structure, found primarily in mature neutrophil cells. Most are released into the extracellular fluid. Specific granules contain lactoferrin, lysozyme, vitamin B12 binding protein and elastase.
Identifier: GO:0035580
Synonyms: secondary granule lumen
Parent terms: is a secretory granule lumen; part of specific granule
